Organism: Homo sapiens
Source: KEA3, NetworKIN library
Content: substrates predicted by NetworKIN

Predicted substrates (10):
- RAF1 (Raf-1 proto-oncogene, serine/threonine kinase)
- STAT5A (signal transducer and activator of transcription 5A)
- BAD (BCL2 associated agonist of cell death)
- NUP50 (nucleoporin 50)
- CREBBP (CREB binding lysine acetyltransferase)
- BCL2L1 (BCL2 like 1)
- BRD1 (bromodomain containing 1)
- PAGR1 (PAXIP1 associated glutamate rich protein 1)
- CBX5 (chromobox 5)
- FOXO3 (forkhead box O3)

Kinase: Pim3 (Pim-3 proto-oncogene, serine/threonine kinase)
